establishment or maintenance of bipolar cell polarity
Nakaseomyces glabratus CBS 138, Gene Ontology annotations

Any cellular process that results in the specification, formation or maintenance of a bipolar intracellular organization or cell growth patterns.

Identifier: GO:0061245
Parent terms: is a establishment or maintenance of cell polarity
Child terms with annotated genes: establishment or maintenance of bipolar cell polarity regulating cell shape (1)
Aspect: biological process
Evidence codes: IEA electronic annotation

Genes annotated directly (3):
- CAGL0K10318g: acts upstream of or within, IEA
- CAGL0L12144g: acts upstream of or within, IEA
- CAGL0M11968g: acts upstream of or within, IEA

Further genes annotated to more specific terms (1):
- CAGL0C00517g
